Organism: Homo sapiens
Source: MSigDB 2026.2.Hs, GO biological process

Members (8):
ACVR1, FLRT2, GATA5, NOTCH1, RAC1, RBPJ, TGFB2, TGFBR2

Set: GOBP_CELL_ADHESION_INVOLVED_IN_HEART_MORPHOGENESIS
cell adhesion involved in heart morphogenesis
Exact source: GO:0061343
